Transcription factor: KLF4 (KLF transcription factor 4)
Species: Homo sapiens
Database: TransmiR v3, literature

Activated microRNAs (20):
- hsa-mir-1-2: PMID 27991915
- hsa-mir-101: HEK-293T, Luciferase reporter assay; PMID 38345033
- hsa-mir-150: PMID 26644403
- hsa-mir-153-1: SW480;HCT116, ChIP, Luciferase reporter assay; PMID 31576172
- hsa-mir-155: HK-2, Luciferase reporter assay; PMID 35340414
- hsa-mir-15a: feedback loop; PMID 23867820
- hsa-mir-182: PMID 28412746
- hsa-mir-183: PMID 28412746
- hsa-mir-1915: A549;H1975, ChIP; PMID 34774019
- hsa-mir-200a: PMID 26341629
- hsa-mir-200b: feedback loop; PMID 26341629
- hsa-mir-203: PMID 27531889
- hsa-mir-204: 293TN, Luciferase reporter assay; PMID 31894336
- hsa-mir-206: PMID 25202123
- hsa-mir-21: PMID 25202123
- hsa-mir-31: PMID 27909734
- hsa-mir-429: feedback loop; PMID 26341629
- hsa-mir-544: PMID 26269755
- hsa-mir-7-1: PC3;LNCaP, ChIP, Luciferase reporter assay; PMID 29511594
- hsa-mir-96: PMID 28412746

Repressed microRNAs (4):
- hsa-mir-106a: GES;HEK-293T, ChIP, Luciferase reporter assay; HEK-293T, Luciferase reporter assay; PMID 29948558, 31146975
- hsa-mir-134: PMID 24440911
- hsa-mir-143: PMID 21673106
- hsa-mir-145: feedback loop; PMID 21673106

Regulated microRNAs, direction not stated (1):
- hsa-mir-200c: feedback loop; PMID 25791170
